positive regulation of exocytosis
Mus musculus, Gene Ontology annotations

Any process that activates or increases the frequency, rate or extent of exocytosis.

Identifier: GO:0045921
Synonyms: up regulation of exocytosis; up-regulation of exocytosis; upregulation of exocytosis
Parent terms: is a regulation of exocytosis; is a positive regulation of secretion by cell
Regulates: positively regulates exocytosis
Child terms with annotated genes: positive regulation of regulated secretory pathway (71); positive regulation of constitutive secretory pathway (1); positive regulation of exosomal secretion (15)
Aspect: biological process
Evidence codes: IBA biological aspect of ancestor; IDA direct assay; IEA electronic annotation; IMP mutant phenotype; ISO sequence orthology; ISS sequence or structural similarity; NAS non-traceable author statement; TAS traceable author statement

Genes annotated directly (15):
- Anxa2 (annexin A2): involved in, NAS PMID:22940583
- Cadps (Ca2+-dependent secretion activator): involved in, IBA; ISO
- Cadps2 (Ca2+-dependent activator protein for secretion 2): acts upstream of or within, IDA PMID:14715936 | involved in, IBA
- Cartpt (CART prepropeptide): involved in, ISO; IEA
- Exoc2 (exocyst complex component 2): acts upstream of or within, TAS PMID:12624092
- Exph5 (exophilin 5): involved in, ISS; IBA; IEA; ISO
- Mc5r (melanocortin 5 receptor): involved in, IMP PMID:9413988
- Rab27a (RAB27A, member RAS oncogene family): involved in, IBA; IEA; ISO
- Rab27b (RAB27B, member RAS oncogene family): involved in, IBA; IEA; ISO
- Rab2b (RAB2B, member RAS oncogene family): involved in, IBA; IEA; ISO
- Rufy4 (RUN and FYVE domain containing 4): involved in, IMP PMID:38744829
- S100a10 (S100 calcium binding protein A10 (calpactin)): involved in, NAS PMID:22940583
- Stx1a (syntaxin 1A (brain)): involved in, ISO; IEA
- Stxbp5 (syntaxin binding protein 5 (tomosyn)): involved in, IDA PMID:16787939
- Vsnl1 (visinin-like 1): acts upstream of or within, IDA (occurs in type B pancreatic cell) PMID:16731532

Genes annotated directly: involved in, IEA; ISO (5):
Unc13d, Rab9, Fgb, Sytl4, Rab5a

Genes annotated directly: involved in, ISO (11):
Clasp1, Clasp2, Fga, Fgg, Glrx, Ncs1, Pla2g6, Prkca, Snca, Stxbp1, Unc13b

Complexes and other annotated entities (1):
- Annexin A2 - S100-A10 complex: involved in, NAS PMID:22940583

Further genes annotated to more specific terms (81):
Adora2b Adora3 Ap1g1 Arf1 Atp13a2 Bcl2l1 Cacna1b Cacna1d Cacna1g Cacna1h Cacna1i Cd160 Cd177 Cdk5 Cdk5r2 Chmp2a Crhr1 Dnm1l Doc2a Doc2b Doc2g F2rl1 Fcer1a Fcer1g Fgr
Gab2 Gata1 Gata2 Hgs Hyal3 Ighe Ighm Il13 Il4 Il4ra Itgam Itgb2 Itgb2l Kcnb1 Lamp1 Lypd10 Lypd11 Ms4a2 Myo5b Nlgn1 Pdcd6ip Pla2g3 Pld2 Ppp3ca Ptafr
Rab15 Rab3a Rab3d Rab7 Rph3a Rph3al Scamp5 Sdc1 Sdc4 Sdcbp Slc4a8 Smpd3 Snf8 Snx4 Sphk2 Stam Stx4a Stxbp2 Syk Syt1 Syt10 Syt4 Syt7 Syt9 Tac1
Tsg101 Vamp7 Vamp8 Vps4a Vps4b Zp3
